# Fc-epsilon receptor signaling pathway

Organism: Macaca mulatta
Source: Gene Ontology annotations
Aspect: biological process
Evidence codes: IBA biological aspect of ancestor; IEA electronic annotation

The series of molecular signals initiated by the binding of the Fc portion of immunoglobulin E (IgE) to an Fc-epsilon receptor on the surface of a target cell, and ending with the regulation of a downstream cellular process, e.g. transcription. The Fc portion of an immunoglobulin is its C-terminal constant region.

Genes annotated directly (2):
- FER (FER tyrosine kinase): involved in, IBA; IEA
- FCER1G (Fc epsilon receptor Ig): involved in, IBA; IEA

Genes annotated directly: involved in, IEA (7):
- FCER1A (Fc epsilon receptor Ia)
- MAPK10 (mitogen-activated protein kinase 10)
- MAPK8 (mitogen-activated protein kinase 8)
- MAPK9 (mitogen-activated protein kinase 9)
- VAV1 (vav guanine nucleotide exchange factor 1)
- VAV2 (vav guanine nucleotide exchange factor 2)
- VAV3 (vav guanine nucleotide exchange factor 3)

Further genes annotated to more specific terms (1):
NR4A3

Identifier: GO:0038095
Synonyms: Fc-epsilon receptor signalling pathway
Parent terms: is a Fc receptor signaling pathway
Child terms with annotated genes: positive regulation of mast cell activation by Fc-epsilon receptor signaling pathway (1)
